# transforming growth factor beta complex

Organism: Rattus norvegicus
Source: Gene Ontology annotations
Aspect: cellular component
Evidence codes: IEA electronic annotation; ISO sequence orthology

A protein complex acting as ligand of the transforming growth factor beta receptor complex, typically a homodimer of any of the TFGbeta isoforms. The precursor of TGFbeta proteins is cleaved into mature TGFbeta and the latency-associated peptide (LAP), which remains non-covalently linked to mature TGFbeta rendering it inactive. TGFbeta is activated by dimerization and dissociation of the LAP.

Genes annotated directly (5):
- Ltbp3 (latent transforming growth factor beta binding protein 3): part of, IEA
- Ltbp4 (latent transforming growth factor beta binding protein 4): part of, IEA
- Tgfb1 (transforming growth factor, beta 1): part of, ISO
- Tgfb2 (transforming growth factor, beta 2): part of, ISO
- Tgfb3 (transforming growth factor, beta 3): part of, ISO

Identifier: GO:0099126
Synonyms: TGF-beta complex; TGF-beta dimer; TGFB complex; TGFB dimer; TGFbeta complex; TGFbeta dimer
Parent terms: is a extracellular protein-containing complex
